Structure: oocyte (part 1 of 2)
Species: Caenorhabditis elegans
Database: WormBase anatomy annotations
Description: a female haploid germ cell.
Identifier: WBbt:0006797
Parent terms: is a hermaphrodite-specific; is a germ cell

Genes expressed here (121):
- cpg-1 (Chondroitin proteoglycan 1): WBPaper00051310
- dna-2 (DNA replication ATP-dependent helicase/nuclease DNA2): WBPaper00005745
- cec-1 (Chromo domain-containing protein cec-1): WBPaper00055193 | enriched, WBPaper00065975
- ret-1 (Reticulon-like protein): WBPaper00005282
- lin-14 (Protein lin-14): WBPaper00001137; WBPaper00001468
- mes-6 (Polycomb protein mes-6): WBPaper00003145
- sex-1 (Steroid hormone receptor family member cnr14): WBPaper00003262 | enriched, WBPaper00065975
- ikke-1 (Inhibitor of nuclear factor kappa-B kinase epsilon subunit homolog 1): WBPaper00053507
- atg-4.2 (Cysteine protease atg-4.2): WBPaper00049723 | enriched, WBPaper00065975
- mina-1 (Messenger RNA-binding inhibitor of apoptosis 1): WBPaper00056165 | enriched, WBPaper00065975
- nkcc-1 (Solute carrier family 12 member 1;Solute carrier family 12 member 9): WBPaper00046386
- daf-18 (Phosphatidylinositol 3,4,5-trisphosphate 3-phosphatase and dual-specificity protein phosphatase daf-18): WBPaper00035407 | enriched, WBPaper00065975
- spn-4 (RRM domain-containing protein): WBPaper00005822; WBPaper00040262; WBPaper00051310 | enriched, WBPaper00065975
- rnp-8 (RRM domain-containing protein): WBPaper00037611
- vbh-1 (RNA helicase): WBPaper00031012
- sdc-3 (Zinc finger protein sdc-3): WBPaper00002743 | enriched, WBPaper00065975
- par-2 (RING-type domain-containing protein): WBPaper00002581
- gld-2 (Poly(A) RNA polymerase gld-2;polynucleotide adenylyltransferase): WBPaper00005437
- dlc-1 (Dynein light chain 1, cytoplasmic): WBPaper00044144 | enriched, WBPaper00065975
- puf-5 (Pumilio domain-containing protein 5): WBPaper00040262; WBPaper00051310
- sqv-1 (UDP-glucuronate decarboxylase): WBPaper00005540; WBPaper00005867
- nmr-1 (LITAF domain-containing protein): WBPaper00026932
- mex-3 (Growth-regulating factor;K Homology domain-containing protein): WBPaper00002572; WBPaper00049723; WBPaper00055878 | enriched, WBPaper00065975
- lin-15B (Protein lin-15B): WBPaper00053321
- nlp-3 (Neuropeptide-Like Protein): WBPaper00004975
- rme-6 (Receptor-mediated endocytosis protein 6): WBPaper00025193
- unc-60 (Actin-depolymerizing factor 2): WBPaper00005824
- kin-10 (Casein kinase II subunit beta): WBPaper00064110
- oma-2 (CCCH-type zinc finger protein oma-2): WBPaper00005198; WBPaper00005930; WBPaper00027320 | enriched, WBPaper00065975
- lin-8 (Protein lin-8): WBPaper00026688
- vab-1 (Ephrin receptor 1): WBPaper00005670; WBPaper00026932; WBPaper00035407
- deps-1 (P-granule-associated protein deps-1): WBPaper00031477
- daf-2 (Insulin-like receptor subunit beta;Protein kinase domain-containing protein;receptor protein-tyrosine kinase): WBPaper00064632 | enriched, WBPaper00065975
- sqv-5 (Chondroitin sulfate synthase sqv-5;Hexosyltransferase): WBPaper00005867
- pha-4 (Defective pharyngeal development protein 4): WBPaper00002565
- plp-1 (Transcriptional activator plp-1): WBPaper00026935 | enriched, WBPaper00065975
- cbd-1 (Chitin-binding domain protein cbd-1): partial, WBPaper00037715
- rfp-1 (E3 ubiquitin-protein ligase bre-1): WBPaper00006398 | enriched, WBPaper00065975
- tth-1 (Thymosin beta): WBPaper00023907
- ife-1 (Eukaryotic translation initiation factor 4E-1;eIF-4F 25 kDa subunit): WBPaper00059332
- zfp-1 (Zinc finger protein zfp-1): WBPaper00041863
- wee-1.3 (Membrane-associated tyrosine- and threonine-specific cdc2-inhibitory kinase wee-1.3): WBPaper00045850
- allo-1 (Allophagy receptor allo-1): WBPaper00053507
- unc-43 (Calcium/calmodulin-dependent protein kinase II association-domain domain-containing protein;Calcium/calmodulin-dependent protein kinase type II): WBPaper00026932
- air-2 (Aurora/IPL1-related protein kinase 2): WBPaper00003320 | enriched, WBPaper00065975
- sqv-4 (UDP-glucose 6-dehydrogenase): WBPaper00005541
- mep-1 (MOG interacting and ectopic P-granules protein 1): WBPaper00005338
- par-1 (Serine/threonine-protein kinase par-1): WBPaper00002189
- meg-3 (uncharacterized protein): WBPaper00046196
- lst-1 (Lateral signaling target 1 protein): WBPaper00044909; WBPaper00053452 | enriched, WBPaper00065975
- rbx-1 (RING-box protein 1): WBPaper00006218
- dpl-1 (Transcription factor dpl-1): WBPaper00004635
- tbb-2 (Tubulin beta-2 chain): WBPaper00006305
- pop-1 (Protein pop-1): WBPaper00002330
- aph-2 (Nicastrin): WBPaper00004188
- mog-3 (Pre-mRNA-splicing factor CWC25 homolog): enriched, WBPaper00065975 | uncertain, WBPaper00036278
- rpom-1 (DNA-directed RNA polymerase): WBPaper00056936
- pie-1 (Pharynx and intestine in excess protein 1): WBPaper00003175
- csc-1 (Chromosome segregation and cytokinesis defective protein 1): WBPaper00005872
- gld-1 (Female germline-specific tumor suppressor gld-1): WBPaper00002610 | enriched, WBPaper00065975
- dab-1 (PID domain-containing protein): WBPaper00027739; WBPaper00030865
- ccm-3 (Programmed cell death protein 10 homolog): WBPaper00046519 | enriched, WBPaper00065975
- rha-1 (ATP-dependent RNA helicase A;RNA helicase): WBPaper00025077
- mei-2 (Meiotic spindle formation protein 2): WBPaper00066482
- egg-4 (Inactive protein-tyrosine phosphatase egg-4): WBPaper00035427
- unc-85 (putative histone chaperone asf-1): WBPaper00066721
- unc-84 (Nuclear migration and anchoring protein unc-84): WBPaper00005172
- cdc-25.1 (M-phase inducer phosphatase cdc-25.1): WBPaper00003402; WBPaper00005131
- rme-2 (EGF-like domain-containing protein): WBPaper00004778; WBPaper00006236; WBPaper00024412
- sydn-1 (Synaptic defective enhancer 1): WBPaper00050654
- him-3 (HORMA domain-containing protein): WBPaper00003675 | enriched, WBPaper00065975
- gck-3 (Germinal center kinase 3): WBPaper00024923
- kin-3 (Casein kinase II subunit alpha): WBPaper00064110
- daf-16 (Forkhead box protein O): WBPaper00064632 | enriched, WBPaper00065975
- cyp-31A3 (CYtochrome P450 family): WBPaper00033072
- wago-4 (Argonaute protein wago-4): WBPaper00054570
- mau-2 (Maternal uncoordinated protein 2): WBPaper00024594
- sqv-7 (UDP-sugar transporter sqv-7): WBPaper00005540 | enriched, WBPaper00065975
- lsy-27 (Zinc finger protein lsy-27): WBPaper00041419
- famk-1 (Extracellular serine/threonine protein kinase CeFam20): WBPaper00058593
- top-1 (DNA topoisomerase 1): WBPaper00004689; WBPaper00040927 | enriched, WBPaper00065975
- catp-6 (Cation-transporting ATPase 13A3;Cation-transporting P-type ATPase N-terminal domain-containing protein;putative cation-transporting ATPase catp-6): WBPaper00053837
- ife-3 (Eukaryotic translation initiation factor 4E-3): WBPaper00059332
- mog-7 (GCF C-terminal domain-containing protein): WBPaper00062146
- egg-5 (Inactive protein-tyrosine phosphatase egg-5): WBPaper00035427
- lin-41 (Protein lin-41): WBPaper00045803 | enriched, WBPaper00065975
- sygl-1 (Ecdysone-induced protein 74EF): WBPaper00044909; WBPaper00053452 | enriched, WBPaper00065975
- cdc-25.2 (M-phase inducer phosphatase;M-phase inducer phosphatase cdc-25.2): WBPaper00035990 | enriched, WBPaper00065975
- pfd-3 (putative prefoldin subunit 3): WBPaper00005716
- gsp-1 (Serine/threonine-protein phosphatase PP1-alpha): WBPaper00061329
- mpk-1 (Mitogen-activated protein kinase mpk-1): WBPaper00004591
- mbk-2 (Dual specificity tyrosine-phosphorylation-regulated kinase mbk-2): WBPaper00028588 | enriched, WBPaper00065975
- mrg-1 (Mortality factor related protein 1): WBPaper00005292
- zyg-12 (Zygote defective protein 12): WBPaper00006310
- ced-3 (Cell death protein 3 subunit p17): WBPaper00050384 | enriched, WBPaper00065975
- mig-22 (Chondroitin sulfate synthase mig-22): WBPaper00028501
- rme-8 (J domain-containing protein): WBPaper00004810
- csb-1 (DNA repair and recombination protein RAD54-like): WBPaper00005346
- rab-7 (Ras-related protein Rab-7a): WBPaper00028972
- oef-1 (C2H2-type domain-containing protein): WBPaper00053382 | enriched, WBPaper00065975
- vit-2 (Vitellogenin-2): WBPaper00003831; WBPaper00048993
- rab-35 (Ras-related protein Rab-35): WBPaper00031614
- set-1 (Histone-lysine N-methyltransferase set-1;SET domain-containing protein): enriched, WBPaper00065975 | uncertain, WBPaper00005352
- die-1 (C2H2-type domain-containing protein): WBPaper00041419
- gsp-2 (Serine/threonine-protein phosphatase PP1-beta): WBPaper00061329
- cyb-1 (G2/mitotic-specific cyclin-B1): WBPaper00024321; WBPaper00042232 | enriched, WBPaper00065975
- mex-1 (C3H1-type domain-containing protein): WBPaper00002661; WBPaper00040262
- perm-4 (PERMeable eggshell): WBPaper00055058
- plk-1 (Serine/threonine-protein kinase plk-1): WBPaper00004215; WBPaper00053233
- par-5 (14-3-3 domain-containing protein;14-3-3-like protein 1): WBPaper00002793
- hmg-5 (HMG box-containing protein 5): WBPaper00006241
- vha-7 (V-type proton ATPase 116 kDa subunit a 4): WBPaper00004601
- cul-4 (Cullin-4): WBPaper00049723
- mapk-15 (Mitogen-activated protein kinase 15): WBPaper00052965
- hrpk-1 (Heterogeneous nuclear ribonucleoprotein K homolog): WBPaper00058673 | enriched, WBPaper00065975
- rcq-5 (ATP-dependent DNA helicase): WBPaper00006268
- gnrr-1 (G-protein coupled receptors family 1 profile domain-containing protein): WBPaper00028848
- meg-1 (Protein meg-1): WBPaper00051310 | enriched, WBPaper00065975
- perm-2 (uncharacterized protein): WBPaper00055058
- nhr-23 (Nuclear hormone receptor family member nhr-23): WBPaper00003081 | enriched, WBPaper00065975
- oma-1 (CCCH-type zinc finger protein oma-1): WBPaper00005930; WBPaper00005198; WBPaper00027320 | enriched, WBPaper00065975

Genes expressed here: WBPaper00024952 | enriched, WBPaper00065975 (4):
- nfya-1 (Nuclear transcription factor Y subunit nfya-1)
- nfya-2 (Nuclear transcription factor Y subunit nfya-2)
- nfyb-1 (Nuclear transcription factor Y subunit nfyb-1)
- nfyc-1 (Nuclear transcription factor Y subunit nfyc-1)

Genes expressed here: WBPaper00026617 (47):
- msp-60
- msp-81 (Major Sperm Protein)
- msp-40 (Major sperm protein 19/31/40/45/50/51/53/59/61/65/81/113/142)
- msp-77 (Major sperm protein 77/79)
- msp-41
- msp-61
- msp-37 (pseudo)
- msp-152 (Major sperm protein 152)
- msp-56 (Major sperm protein 10/36/56/76)
- msp-29
- msp-63 (Major sperm protein 63)
- msp-45 (Major sperm protein 19/31/40/45/50/51/53/59/61/65/81/113/142)
- msp-50 (Major sperm protein 19/31/40/45/50/51/53/59/61/65/81/113/142)
- msp-31 (Major sperm protein 19/31/40/45/50/51/53/59/61/65/81/113/142)
- msp-24
- msp-142 (Major sperm protein 19/31/40/45/50/51/53/59/61/65/81/113/142)
- msp-71 (pseudo)
- msp-76 (Major sperm protein 10/36/56/76)
- msp-74 (MSP domain-containing protein)
- msp-38 (Major sperm protein 38)
- msp-58 (MSP domain-containing protein)
- msp-62
- msp-33 (Major sperm protein 33)
- msp-57 (Major sperm protein 55/57)
- msp-36 (Major sperm protein 10/36/56/76)
- msp-59 (Major sperm protein 19/31/40/45/50/51/53/59/61/65/81/113/142)
- msp-53 (Major sperm protein 19/31/40/45/50/51/53/59/61/65/81/113/142)
- msp-65 (Major sperm protein 19/31/40/45/50/51/53/59/61/65/81/113/142)
- msp-70
- msp-78 (Major sperm protein 78)
- msp-32 (Major sperm protein 32)
- msp-48
- msp-79 (Major sperm protein 77/79)
- msp-10 (Major sperm protein 10/36/56/76)
- msp-52 (pseudo)
- msp-64 (Major sperm protein 19/31/40/45/50/51/53/59/61/65/81/113/142)
- msp-72
- msp-47
- msp-54
- msp-51 (Major sperm protein 19/31/40/45/50/51/53/59/61/65/81/113/142)
- msp-42 (pseudo)
- msp-46
- msp-113 (Major sperm protein 19/31/40/45/50/51/53/59/61/65/81/113/142)
- msp-19 (Major sperm protein 19/31/40/45/50/51/53/59/61/65/81/113/142)
- msp-49 (Major sperm protein 49)
- msp-3 (Major sperm protein 3)
- msp-55 (Major sperm protein 55/57)

Genes expressed here: WBPaper00040262 | enriched, WBPaper00065975 (4):
- gras-1 (General receptor for phosphoinositides 1-associated scaffold protein 1 homolog)
- pal-1 (Homeobox protein pal-1)
- pos-1 (RNA-binding protein pos-1)
- ubc-16 (Ubiquitin-conjugating enzyme E2 W)

Genes expressed here: WBPaper00040262 (6):
- aipr-1 (AIP/AIPL N-terminal FKBP-type PPIase domain-containing protein)
- C06A5.8 (RING-type domain-containing protein)
- gid-1 (B30.2/SPRY domain-containing protein;CTLH domain-containing protein)
- kca-1 (Kinesin Cargo Adaptor)
- T01C3.3 (RING-type domain-containing protein)
- ubc-6 (UBC core domain-containing protein)

Genes expressed here: enriched, WBPaper00065975 (2228):
aakg-5, aars-1, aat-2, aat-3, aat-9, abl-1, abtm-1, abts-1, acdh-13, acl-11, acl-2, acl-3, acl-6, acl-8, acs-21, actl-1, adal-1, adbp-1, add-2, adm-4, adr-2, agt-2, aha-1, ain-1, akap-1,
alg-1, alg-2, alg-5, algn-10, algn-13, algn-6, algn-9, alkb-7, alr-1, aly-1, aly-2, aly-3, aman-2, amx-1, ani-3, apc-11, aptf-4, apx-1, ari-1.1, ari-1.3, ari-1.4, ari-2, ark-1, arl-5, arp-6,
arr-1, arrd-2, arrd-4, art-1, arv-1, asd-1, asna-2, atad-3, atf-6, atf-7, atg-10, atg-18, atgl-1, atgp-2, athp-2, athp-3, atrn-1, attf-5, atx-2, B0001.4, B0019.2, B0025.4, B0034.5, B0035.15, B0035.18,
B0041.5, B0041.8, B0205.8, B0207.6, B0238.15, B0238.9, B0281.5, B0285.3, B0303.14, B0304.2, B0304.4, B0336.13, B0336.7, B0393.5, B0416.4, B0524.6, B0546.4, B0563.1, baf-1, bag-1, bath-27, bath-29, bath-30, bath-39, bath-4,
bath-42, bath-6, bath-9, bcl-7, BE10.3, bed-2, bed-3, best-13, best-19, bet-1, bet-2, bir-1, blos-1, blos-8, blos-9, bltp-3B, bmy-1, bra-1, bra-2, brc-2, bre-5, brf-1, btb-11, bud-31, C01F1.6,
C01G10.7, C01G6.3, C01G6.4, C02B10.4, C02B8.6, C02D5.2, C02F5.13, C03B1.7, C04A11.2, C04B4.2, C04F5.9, C05C10.5, C05C8.5, C05D11.13, C05D12.5, C05D9.7, C05E11.3, C06A1.12, C06A1.4, C06A5.3, C06A6.2, C06B8.7, C06C3.7, C06E2.5, C06H2.7,
C07D10.5, C07H6.9, C08D8.7, C08F8.2, C08G9.2, C08H9.16, C09B7.2, C09D4.4, C09E9.1, C09G1.4, C09H10.5, C10A4.1, C10B5.1, C10C6.9, C10G11.6, C13F10.7, C14A11.9, C14C10.2, C14C11.2, C14C11.7, C15C6.3, C15C8.4, C15C8.7, C15F1.2, C16A11.10,
C16A3.2, C16C2.4, C16C8.11, C16C8.5, C16E9.2, C16H3.3, C17E4.11, C17E4.2, C17E4.20, C17E7.12, C17E7.4, C17G10.1, C17G10.13, C17H11.2, C18A3.3, C18B12.4, C18E3.3, C18H2.2, C23H4.6, C24D10.4, C24D10.6, C24F3.2, C24H10.2, C24H11.5, C25A1.1,
C25D7.10, C25F6.1, C25H3.14, C25H3.17, C25H3.3, C26B2.7, C26E6.12, C26F1.3, C27B7.2, C27F2.9, C29E4.11, C29E4.12, C29E4.13, C29E4.15, C29H12.2, C30B5.2, C30F12.2, C30G12.6, C30H6.9, C31E10.5, C31E10.6, C31H5.4, C32D5.11, C33A11.2, C33B4.4,
C33D9.13, C33G3.4, C33G3.6, C34B4.2, C34B7.1, C34D10.1, C34D4.4, C35D10.1, C35D10.10, C35D10.17, C35D10.6, C35E7.11, C35E7.3, C36B1.11, C36B1.14, C36B1.9, C36E6.2, C37A2.8, C37C3.1, C37C3.9, C39B5.2, C41D11.3, C41D11.9, C42C1.12, C43E11.12,
C44B7.11, C44B9.3, C45G9.2, C45H4.14, C46A5.6, C46C2.2, C46C2.7, C46F11.5, C47D12.2, C47E12.2, C47E8.4, C47F8.1, C47G2.4, C48B4.10, C48B4.11, C48B4.6, C48B4.7, C48B4.8, C48B4.9, C48B6.10, C48B6.2, C48D1.5, C49A9.10, C49C3.15, C49C3.6,
C49C3.7, C49C3.8, C49C8.3, C49F5.6, C49H3.3, C49H3.4, C50C3.1, C50E3.11, C50E3.12, C50E3.5, C50F2.2, C50F4.12, C50F4.6, C52A10.3, C52B9.8, C53A3.1, C53A5.16, C53A5.17, C53D5.1, C53D6.6, C54D10.10, C55B6.1, C56A3.4, C56A3.5, C56C10.9,
C56E6.2, C56G2.15, caap-1, calm-1, cam-1, capg-2, casc-3, catp-8, cav-1, cbpl-1, CC8.2, ccch-3, ccch-5, ccd-5, ccdc-12, ccep-97, cchl-1, ccpp-1, ccz-1, cdc-14, cdc-25.3, cdc-7, cdd-2, cdgs-1, cdh-10,
cdh-3, cdh-4, cdh-5, cdk-5, cdt-1, cebp-2, cec-10, cec-2, cec-4, cec-5, ced-1, ced-11, ced-2, ced-4, ced-5, ced-7, ced-8, ced-9, ceh-100, ceh-20, ceh-21, ceh-38, ceh-39, ceh-40, ceh-41,
ceh-49, ceh-58, ceh-83, ceh-86, ceh-88, ceh-91, cel-1, cept-2, cerk-1, cert-1, cey-1, cey-3, cfap-20, cfim-2, cfp-1, cgef-1, cgt-3, chd-1, chdp-1, chkr-2, chn-1, chs-1, cht-1, chtl-1, cic-1,
cip-2A, cir-1, cit-1.1, citk-1, ckb-4, cks-1, clc-2, clc-5, clec-266, clec-87, clec-88, clec-90, clh-3, clr-1, cls-3, clu-1, cmt-1, cmtr-1, cnep-1, cnnm-4, cnp-3, coa-1, coa-5, coa-7, cogc-1
